Organism: Caenorhabditis elegans
Source: Gene Ontology annotations
Aspect: molecular function
Evidence codes: IEA electronic annotation

Genes annotated directly (1):
- C23G10.7: enables, IEA

GO term: tRNA(Ser) (uridine(44)-2'-O-ribose)-methyltransferase activity
Catalysis of the reaction: Catalysis of the reaction: S-adenosyl-L-methionine + uridine44 in tRNASer = 2'-O-methyluridine44 in tRNASer + H+ + S-adenosyl-L-homocysteine.
Identifier: GO:0141101
Synonyms: tRNA(Ser) (uracil(44)-2'-O-)-methyltransferase activity; tRNA(Ser) (uridine(44)-2'-O-)-methyltransferase activity
Parent terms: is a tRNA (uridine) methyltransferase activity
